negative regulation of miRNA catabolic process (GO:2000626)
Danio rerio, FishEnrichr library GO Biological Process GeneRIF

Set type: genes linked to the term through PubMed papers that mention both

Genes (12):
- dre-mir-146b-1 (microRNA 146b-1)
- ctnnb1 (catenin beta 1)
- tp53 (tumor protein p53)
- foxo1a (forkhead box O1 a)
- mir146a (microRNA 146a)
- bmp2b (bone morphogenetic protein 2b)
- dre-mir-182 (microRNA 182)
- dre-mir-19b (microRNA 19b)
- 192346
- ptk2ab (protein tyrosine kinase 2ab)
- ctdsp2 (CTD small phosphatase 2)
- dre-mir-26b (microRNA 26b)
